ZNF615 (zinc finger protein 615)
Homo sapiens, ChEA3 tissue library, lung

Content: genes co-expressed with the factor in samples of this tissue

Co-expressed genes (300):
SLC17A7, NOTO, ZIK1P1, PCDHB11, FTH1P11, ZNF548, RP11-114G11.3, RP11-1094M14.1, HSP90AB3P, IL6STP1, HSF5, SLC10A1, CTD-2561J22.3, ZNF430, SDAD1P2, RP11-510I21.1, NAP1L1P2, C11orf42, RP11-680G24.1, ZNF253, FSD2, ZNF549, AC124914.3, ADAM1B, RP5-934G17.6,
CCL28, TPM4P1, CTD-3006G17.2, APOC1P1, RP11-584P21.4, NRBF2P5, RP11-397P13.6, SERINC4, RP11-466F5.6, BMPR1AP2, RP1-283E3.4, RMC1, ATP8A2P2, ZNF766, GS1-124K5.2, RP11-488L18.1, AC073072.7, RP11-507M3.1, RPL23AP61, RP11-44D5.1, MTCO3P43, ATP1A4, MTND4P30, RP11-60C6.5, RP11-46A10.6,
PMP2, TIAM2, RP11-589M4.4, TCTN2, RP11-298A10.1, SPDYE11, AC009245.3, TUBGCP4, TEX101, SPDYE9, PIWIL1, RP4-701O16.5, RP11-51L5.7, RP11-10L12.2, PCDHA9, MLANA, RPL31P49, RGS9, GTF2IRD2P1, KCNH6, RBSN, MYL10, RP11-775L16.1, RPL23AP17, ETF1P2,
SMCO1, HSPE1P2, FCGR2A, ZNF736P1Y, MGAT4EP, RP11-97F8.1, DEFB133, RPS3P1, RPL23AP15, RP11-113K21.1, ZNF43, RP11-585K6.2, AC027612.1, AC131263.1, AC063976.7, ZKSCAN7, AC080002.1, OFD1P6Y, RPL29P12, TMEM170A, LAIR2, AC007325.1, AC007387.2, RP11-738O11.13, ZNF28,
XRCC6P1, RP5-1174J21.1, RP11-261C10.7, RPL31P2, NBPF25P, PIAS2, AC066692.3, TRMT112P1, CTD-2623N2.3, ARHGAP42P5, STK33P1, FAM178B, RP11-218F4.2, ZNF677, DGKB, NSUN4, PPIL3, LCORL, KCNA7, RP5-882O7.1, ZNF708, RP11-485M7.1, SNHG28, CYP17A1, INSL6,
PAX4, ZNF383, KLF2P1, LRRC37A3, CH17-60O17.11, IGHVII-44-2D, CH17-333M13.1, ZNF814, AC136352.3, COX18, MS4A5, AP006285.1, AP006285.2, ZNF738, CTD-3092A11.1, RP11-52B19.10, ANGEL2, TPI1P3, C19orf44, SCN3B, CUBN, RP3-369A17.2, SLC36A2, RP11-544A12.5, GUSBP3,
ZBTB24, RPL23AP78, SHCBP1L, LCE1A, PTCHD3P2, ZNF417, LRRC34, FGF22, YES1P1, RP11-548B3.3, RP11-583F2.1, ARHGDIG, RP11-365O16.5, SPDYE10, CYP8B1, RPS20P2, VIRMA, AGXT, SULT2A1, PCDH11X, RP1-261D10.1, ZNF813, DYDC1, SLC9B1, ZNF441,
AL049794.1, ZNF551, TMEM239, PRSS40A, ZFP30, CYB5R2, RP11-69M1.3, ASMT, ZNF141, ABC13-47656900H15.1, ZNF329, RPL23AP41, AC011295.1, GAPDHP73, RPL32P33, RSBN1, RP11-124L9.1, EEF1A1P11, SLC30A4, CLDND1, ZNF16, IHO1, FZD3, MCRIP2P1, HMGB1P16,
ZNF639, ZNF235, TAS2R13, THAP6, SLC22A24, FSHR, RPL23A, FABP5P11, RBM4, NR1I3, TERB2, AC087163.2, LDHAL6A, RP11-744K17.8, AC008280.1, TMCO2, ZNF555, MAP4K2, SENP7, MTND2P32, GPR155, ZNF747, TMEM105, CTB-159G17.3, GALNTL5,
LNPK, UNC119, ZNF432, RPL23AP3, CFAP96, ZNF420, MILR1, SLC35E2A, LRRC37A5P, PARD6G, GRID1, IGKV1D-42, COX4I1P2, PSMC1P2, MTND1P10, ZNF559, ZNF484, B3GALT1, RP11-568K15.1, ACTG1P9, RP11-51L5.5, RP11-491H9.3, HELZ, CABP1, PDCD6IPP2,
AC027612.3, SLC23A3, MXI1, ZNF558, GAPDHP61, PCDHA10, ZNF665, ZNF154, ZNF529, NECTIN4-AS1, MGA, CDH7, ADAMTS7P4, ZNF765, RP11-111M22.2, DENND4C, MKRN2OS, PLEKHH1, ACSM5, RNF8, MED28, LLNLF-173C4.1, MCF2, CACNG1, PLGLB1,
ARIH2OS, ZNF568, CH17-125A10.1, ZNF540, CCZ1, CTC-287O8.1, STKLD1, ZNF799, ZNF169, CTD-2542C24.2, RP11-551L14.4, NPM1P48, RPL6P27, RBM43, DCAF16, TTBK2, AC073072.1, SLC27A5, AC004967.7, HYCC2, ZNF208, RP11-668G10.2, ZNF557, ZNF85, ZNF227
